# minoxidil

Organism: Homo sapiens
Source: DSigDB
Evidence: approved drug, ChEMBL activity

Targets (5):
- CYP1A2 (cytochrome P450 family 1 subfamily A member 2)
- CYP2C19 (cytochrome P450 family 2 subfamily C member 19)
- CYP2C9 (cytochrome P450 family 2 subfamily C member 9)
- CYP2D6 (cytochrome P450 family 2 subfamily D member 6 (gene/pseudogene))
- CYP3A4 (cytochrome P450 family 3 subfamily A member 4)
